Organism: Drosophila melanogaster
Source: FlyEnrichr library GO Biological Process 2018
Set type: genes annotated to a Gene Ontology biological process

Genes (107):
- PGAP5 (Post-GPI attachment to proteins 5)
- Zw10 (Zeste-white 10)
- Trs31 (TRAPP subunit 31)
- Trs33 (TRAPP subunit 33)
- Use1 (Unconventional SNARE in the ER 1)
- Golgin84 (Golgin-84)
- Synj (Synaptojanin)
- Mppe (Metallophosphoesterase)
- Sec22 (Secretory 22)
- epsilonCOP (Coat Protein (coatomer) epsilon)
- betaCOP (Coat Protein (coatomer) beta)
- GCC185 (GRIP and coiled-coil domain containing 185 kDa)
- Rab6 (Rab6)
- CG31787 (uncharacterized protein)
- ArfGAP3 (ADP-ribosylation factor GTPase activating protein 3)
- Cog7 (Component of oligomeric golgi complex 7)
- Syx16 (Syntaxin 16)
- p24-2 (p24-related-2)
- SIDL (Shal Interactor of Di-Leucine Motif)
- Sec16 (Secretory 16)
- CG31729 (uncharacterized protein)
- S (Star)
- Ykt6 (YKT6 v-SNARE)
- CG9981 (uncharacterized protein)
- Cog3 (Component of oligomeric golgi complex 3)
- bai (baiser)
- Yif1 (Yip1-interacting factor 1)
- deltaCOP (Coat Protein (coatomer) delta)
- CHOp24 (CHOp24)
- GCC88 (GRIP and coiled-coil domain containing 88 kDa)
- CG32069 (uncharacterized protein)
- ct (cut)
- Trs23 (TRAPP subunit 23)
- comt (comatose)
- Cog4 (Component of oligomeric golgi complex 4)
- Golgin97 (Golgin 97)
- Cog2 (Component of oligomeric golgi complex 2)
- CG43322 (uncharacterized protein)
- CG11857 (uncharacterized protein)
- CG9308 (uncharacterized protein)
- Sar1 (Secretion-associated Ras-related 1)
- PGAP1 (Post-GPI attachment to proteins 1)
- beta'COP (Coat Protein (coatomer) beta')
- Bet3 (Blocked early in transport 3)
- PAPLA1 (Phosphatidic Acid Phospholipase A1)
- Lerp (lysosomal enzyme receptor protein)
- ATP8A (ATPase 8A)
- Membrin (membrin)
- Rab1 (Rab1)
- brun (brunelleschi)
- Snx1 (Sorting nexin 1)
- loj (logjam)
- Syx5 (Syntaxin 5)
- Arf1 (ADP ribosylation factor 1)
- Cog6 (Component of oligomeric golgi complex 6)
- CG4293 (uncharacterized protein)
- alphaCOP (Coat Protein (coatomer) alpha)
- CG7011 (uncharacterized protein)
- p115 (p115)
- Cog8 (Component of oligomeric golgi complex 8)
- opm (opossum)
- sau (sauron)
- zetaCOP (Coat Protein (coatomer) zeta)
- GM130 (Golgi matrix protein 130 kD)
- Sec31 (Secretory 31)
- Syx18 (Syntaxin 18)
- CG5946 (uncharacterized protein)
- fws (four way stop)
- alphaSnap (alpha Soluble NSF attachment protein)
- CG4301 (uncharacterized protein)
- CG3104 (uncharacterized protein)
- CG31495 (uncharacterized protein)
- ergic53 (ergic53)
- Slh (SLY-1 homologous)
- CG5510 (uncharacterized protein)
- Rab11 (Rab11)
- Vti1b (Vesicle transport through interaction with t-SNAREs 1b)
- Tango1 (Transport and Golgi organization 1)
- l(3)76BDm (lethal (3) 76BDm)
- Cog1 (Component of oligomeric golgi complex 1)
- Sec23 (Secretory 23)
- cni (cornichon)
- Vti1a (Vesicle transport through interaction with t-SNAREs 1a)
- Bet5 (Blocked early in transport 5)
- eca (eclair)
- Trs20 (TRAPP subunit 20)
- Nsf2 (N-ethylmaleimide-sensitive factor 2)
- Gga (Golgi-localized, gamma-adaptin ear containing, ARF binding protein)
- p24-1 (p24-related-1)
- Vps51 (Vacuolar protein sorting 51)
- strat (stratum)
- boca (boca)
- GABPI (beta4GalNAcTB pilot)
- CG17883 (uncharacterized protein)
- Rint1 (RAD50 interactor 1)
- Rab30 (Rab30)
- Bet1 (Blocked early in transport 1)
- Golgin245 (Golgin-245)
- nac (neuronally altered carbohydrate)
- Rab19 (Rab19)
- Rab8 (Rab8)
- Madm (MLF1-adaptor molecule)
- CG13887 (uncharacterized protein)
- CG9536 (uncharacterized protein)
- KdelR (KDEL receptor)
- Gos28 (Golgi SNARE, 28 kDa)
- gammaCOP (Coat Protein (coatomer) gamma)

Set: Golgi vesicle transport (GO:0048193)
